# premature ovarian failure 2A

Organism: Homo sapiens
Source: GenCC gene-disease validity submissions

Genes (1):
- DIAPH2 (diaphanous related formin 2): limited (unknown, Labcorp Genetics (formerly Invitae)) PMID:9497258 PMID:28273668

Identifier: MONDO:0010350
